# B.alpa

Organism: Caenorhabditis elegans
Source: Alliance of Genome Resources curated wild-type expression

post-embryonic cell of pedigree B.alpa

Genes expressed here (1):
- lin-29 (C2H2-type domain-containing protein;Zinc finger transcription factor lin-29): (Nematoda Life Stage, immunohistochemistry) PMID:9986728

Identifier: WBbt:0007055
Parent terms: is a post-embryonic cell
